Organism: Sus scrofa
Source: Gene Ontology annotations
Aspect: biological process
Evidence codes: IEA electronic annotation

Genes annotated directly: involved in, IEA (4):
- ATF4 (activating transcription factor 4)
- EPHA2 (EPH receptor A2)
- PROX1 (prospero homeobox 1)
- PROX2 (prospero homeobox 2)

GO term: lens fiber cell morphogenesis
The process in which the structures of a lens fiber cell are generated and organized. This process occurs while the initially relatively unspecialized cell is acquiring the specialized features of a lens fiber cell. A lens fiber cell is any of the elongated, tightly packed cells that make up the bulk of the mature lens in a camera-type eye.
Identifier: GO:0070309
Synonyms: lens fiber cell morphogenesis during differentiation; lens fibre cell morphogenesis
Parent terms: is a cell morphogenesis; part of lens morphogenesis in camera-type eye; part of lens fiber cell development
